GO term: regulation of ER to Golgi vesicle-mediated transport
Species: Saccharomyces cerevisiae S288C
Database: Gene Ontology annotations
Description: Any process that modulates the rate, frequency, or extent of ER to Golgi vesicle-mediated transport, the directed movement of substances from the endoplasmic reticulum (ER) to the Golgi, mediated by COP II vesicles. Small COP II coated vesicles form from the ER and then fuse directly with the cis-Golgi. Larger structures are transported along microtubules to the cis-Golgi.
Identifier: GO:0060628
Parent terms: is a regulation of intracellular transport; is a regulation of vesicle-mediated transport
Regulates: regulates endoplasmic reticulum to Golgi vesicle-mediated transport
Child terms with annotated genes: positive regulation of ER to Golgi vesicle-mediated transport (5)
Aspect: biological process
Evidence codes: IDA direct assay; IMP mutant phenotype; NAS non-traceable author statement

Genes annotated directly (3):
- HRR25 (serine/threonine protein kinase HRR25): involved in, IDA PMID:21532587; IMP PMID:21532587
- BRE5 (Bre5p): involved in, IMP PMID:12778054; NAS PMID:12778054
- UBP3 (mRNA-binding ubiquitin-specific protease UBP3): involved in, IMP PMID:12778054; NAS PMID:12778054

Complexes and other annotated entities (1):
- UBP3-BRE5 ubiquitin hydrolase complex: involved in, NAS PMID:12778054

Further genes annotated to more specific terms (5):
SEC31, SAR1, SEC23, SEC24, SEC13
